adenosine deaminase activity
Macaca mulatta, Gene Ontology annotations

Catalysis of the reaction: adenosine + H2O = inosine + NH4+.

Identifier: GO:0004000
Synonyms: adenosine deaminase reaction
Parent terms: is a hydrolase activity, acting on carbon-nitrogen (but not peptide) bonds, in cyclic amidines; is a deaminase activity
Child terms with annotated genes: tRNA-specific adenosine deaminase activity (7)
Aspect: molecular function
Evidence codes: IBA biological aspect of ancestor; IEA electronic annotation

Genes annotated directly (4):
- ADA (adenosine deaminase): enables, IBA; IEA
- ADA2 (adenosine deaminase 2): enables, IEA; IBA
- LACC1 (laccase domain containing 1): enables, IBA; IEA
- MAPDA (N6-Methyl-AMP deaminase): enables, IBA

Genes annotated directly: enables, IEA (9):
- ADAD1 (adenosine deaminase domain containing 1)
- ADAD2 (adenosine deaminase domain containing 2)
- ADAR (adenosine deaminase RNA specific)
- ADARB1 (adenosine deaminase RNA specific B1)
- ADARB2 (adenosine deaminase RNA specific B2 (inactive))
- ADAT1 (adenosine deaminase tRNA specific 1)
- AMPD1 (adenosine monophosphate deaminase 1)
- AMPD2 (adenosine monophosphate deaminase 2)
- AMPD3 (adenosine monophosphate deaminase 3)

Further genes annotated to more specific terms (1):
ADAT2
